Organism: Homo sapiens
Source: Enrichr library BioPlex 2017
Set type: proteins that physically interact with the named protein or belong to its complex
Resource: http://bioplex.hms.harvard.edu/

Genes (13):
CDX1, E4F1, FGF8, H1-1, H1-4, NOP53, RRS1, RSBN1, SYCE3, THAP2, TRAK2, WDR46, ZNF324B

Gene set: TRIM71
